Organism: Homo sapiens
Source: HGNC gene groups

Lysine demethylases (27):
ALKBH4, HR, JMJD1C, KDM1A, KDM1B, KDM2A, KDM2B, KDM3A, KDM3B, KDM4A, KDM4B, KDM4C, KDM4D, KDM4E, KDM4F, KDM5A, KDM5B, KDM5C, KDM5D, KDM6A, KDM6B, KDM7A, KDM8, PHF2, PHF8,
RSBN1, UTY

Lysine acetyltransferases (23):
ATAT1 CLOCK CREBBP ELP3 EP300 ESCO1 ESCO2 GTF3C4 HAT1 KAT14 KAT2A KAT2B KAT5 KAT6A KAT6B KAT7 KAT8 MCM3AP NAA60 NCOA1 NCOA2 NCOA3 TAF1

Histone lysine methyltransferases (24):
- ASH1L (ASH1 like histone lysine methyltransferase)
- DOT1L (DOT1 like histone lysine methyltransferase)
- EHMT1 (euchromatic histone lysine methyltransferase 1)
- EHMT2 (euchromatic histone lysine methyltransferase 2)
- EZH1 (enhancer of zeste 1 polycomb repressive complex 2 subunit)
- EZH2 (enhancer of zeste 2 polycomb repressive complex 2 subunit)
- KMT2A (lysine methyltransferase 2A)
- KMT2B (lysine methyltransferase 2B)
- KMT2C (lysine methyltransferase 2C)
- KMT2D (lysine methyltransferase 2D)
- KMT5A (lysine methyltransferase 5A)
- KMT5B (lysine methyltransferase 5B)
- KMT5C (lysine methyltransferase 5C)
- NSD1 (nuclear receptor binding SET domain protein 1)
- NSD2 (nuclear receptor binding SET domain protein 2)
- NSD3 (nuclear receptor binding SET domain protein 3)
- PRDM9 (PR/SET domain 9)
- SETD1A (SET domain containing 1A, histone lysine methyltransferase)
- SETD1B (SET domain containing 1B, histone lysine methyltransferase)
- SETD2 (SET domain containing 2, histone lysine methyltransferase)
- SETDB1 (SET domain bifurcated histone lysine methyltransferase 1)
- SETDB2 (SET domain bifurcated histone lysine methyltransferase 2)
- SUV39H1 (SUV39H1 histone lysine methyltransferase)
- SUV39H2 (SUV39H2 histone lysine methyltransferase)

Gene group: Chromatin modifying enzymes
References: PMID:18022353.
Identifier: HGNC group 484
Child terms with annotated genes: Lysine demethylases (KDM) (27); Lysine acetyltransferases (KAT) (23); Histone lysine methyltransferases (KMT) (24)
